GO term: amino acid transmembrane transporter activity
Species: Candida tropicalis MYA-3404
Database: Gene Ontology annotations
Description: Enables the transfer of amino acids from one side of a membrane to the other. Amino acids are organic molecules that contain an amino group and a carboxyl group.
Identifier: GO:0015171
Synonyms: amino acid permease activity
Parent terms: is a transmembrane transporter activity
Child terms with annotated genes: basic amino acid transmembrane transporter activity (1); neutral L-amino acid transmembrane transporter activity (1); L-amino acid transmembrane transporter activity (3); gamma-aminobutyric acid transmembrane transporter activity (1)
Aspect: molecular function
Evidence codes: IEA electronic annotation

Genes annotated directly: enables, IEA (39):
SSY1, CTRG_02610, GAP2, CTRG_00234, AAP1, LYP1, CTRG_00090, CTRG_03683, UGA6, CAN1, ALP1, HNM4, CTRG_01352, CTRG_01121, GAP4, UGA4, CTRG_00040, CTRG_00051, CAN2, CTRG_01125, MUP1, AGP3, HNM3, GAP5, GAP6,
CTRG_06235, GNP1, HIP1, GAP1, CTRG_04646, CTRG_05872, CTRG_03676, CAN3, TPO5, CTRG_03589, CTRG_01353, HNM1, GPT1, CTRG_02613
